Organism: Homo sapiens
Source: ChEA3 tissue library, muscle
Content: genes co-expressed with the factor in samples of this tissue

Co-expressed genes (300):
ZNF224, ZNF780A, TPH2, PDE6A, ZSCAN30, RPAP2, ZNF527, FAM228B, WHAMMP2, SFT2D2, ZNF773, ZNF426, NOPCHAP1, FRK, INTU, ATP9B, CCDC125, AL023806.1, STK33, CCDC30, ZNF471, CLN5, RP11-455G16.1, ZNF562, CYB5R4,
TEX9, RP11-169L17.3, ZNF585B, SLC14A2, SLFN12L, RP11-536C10.3, ZNF793, KYNU, FSIP2, FCRL5, ZNF37A, ZNF37BP, CFAP69, RP11-307A17.2, ODF2L, WDPCP, TBC1D32, C4BPB, FAM241A, LCLAT1, MTO1, AC008072.1, ZNF519, SLC27A5, OLA1P3,
IQCF3, CEP43, CYP3A5, CCDC144A, ZNF493, FBXO15, CCDC169, CCDC122, SPTLC3, EFCAB3, ZNF480, PGBD2, SULT1C5P, RP11-74M13.4, SRD5A1, ZNF347, KLRD1, OPHN1, SULT1B1, NIBAN3, ZNF670-ZNF695, KPNA5, RP11-124L9.2, ERVW-1, THUMPD1,
C12orf76, REDIC1, ZDHHC15, RASEF, MTRFR, ASTN2, IYD, OR7D2, INO80C, IGFL4, NXNL2, ASB3, FAM47E, CTD-2554C21.2, ZNF225, KIAA1328, GLB1L3, HLA-DQA1, ADGRF1, ORC4, GALR1, MIPOL1, POTEC, TMEM212, TRAPPC3L,
ZNF26, ACSM2A, ZNF470, RDH16, GSTO2, ZFP14, FOXL2NB, ZKSCAN3, RP11-646I6.3, B4GALNT2, KIF6, ZC3H12D, UNC80, PARP15, SPATA6L, DELEC1, CDKL5, ATXN3, PLA2G4D, AKR1B15, EFHC1, RP11-10O17.1, C12orf60, KIR3DX1, KIAA2012,
MAB21L3, RP11-111M22.2, HINFP, BLOC1S6, UTS2B, TESPA1, CYB5R5, FAM221A, PCDHA4, SCD5, SPEF2, ZNF788P, HELB, MOBP, ALG11, DDHD1, ANXA13, ACSM2B, POU5F2, SIGLEC8, CYP46A1, WTIP, LRRC57, PATE4, ANKUB1,
SLC22A25, SSTR2, TBC1D8B, ADAMTSL3, ZC3H11D, ADAM32, ADH4, CLLU1, NPAP1, FTO, PDZD9, CCDC148, RP11-749H20.3, CRYBB2P1, CHP2, CATSPERG, GOLGA2P11, TMEM45A, TMEM236, SLC19A4P, TMEM192, FAM227A, SLC35E3, ANKRD36BP2, TPK1,
CFAP54, PLEKHD1, ABHD12B, TCAF2, NEDD4, DPY19L2P2, SHISA9, RP11-44F14.1, EFCAB6, ZNF717, CSMD3, C2orf81, B3GAT1, CTD-2311M21.2, MGAT4C, CA5A, TIGD1, MCF2L2, TMC2, WHAMMP3, NANOGP1, RILPL2, ACSBG1, XRCC2, RP11-203I2.2,
FGF13, NAPG, PACRGL, CCDC171, SCN1A, C4orf36, HTN1, POU2AF1, NPFFR1, FAM120C, RP11-386I23.1, ACBD7, DYNAP, CCDC144BP, CYSLTR1, ALPK1, ZNF445, IKZF3, OR11A1, MORC4, DCDC1, ZNF506, CA5B, SZT2, CPN2,
RP11-308D16.2, PDE12, WDR93, TTC34, KLF8, SUCLG2P4, OPRM1, SHC4, GOLGA2P5, TOGARAM2, HYKK, RP11-47I22.4, EYS, RP11-226E21.4, SPINK9, ITK, NOS2P3, PUS7L, KLHL6, HHLA1, RPS6KA5, APOL4, DNAH7, KMO, PRDM7,
ANKRD20A3P, GNRHR2, GPALPP1, CNGB3, HLA-L, USP33, PPIAL4G, KCNV1, ZNF200, GCSAML, LRRK1, PPP5D1P, EPPIN, SMAD2, GRAMD4P3, GOLGA6L22, RP11-241F15.3, C8orf34, SLC37A2, AC073065.3, RP11-153M7.3, RAD51D, FMO5, ARHGAP15, RP11-444E17.6,
USP8, TMEM106B, NME7, AP002962.1, CALB1, CECR7, GRM6, ZNF571, ZNF382, KCNMB3, GVQW1, GFI1B, RGSL1, SLC6A20, EFCAB12, SFXN2, FAM9B, SHPRH, HSD17B2, EIF4E, FBXO24, SERPINA10, RP1-76C18.1, CD226, PRDM5

Transcription factor: ZNF419 (zinc finger protein 419)
